# regulation of DNA-templated transcription initiation

Organism: Homo sapiens
Source: Harmonizome dataset GO Biological Process Annotations 2023
Set type: biological process
Association: gene-biological process associations from curated gene annotations
Measurement: association by literature curation

Any process that modulates the frequency, rate or extent of DNA-templated transcription initiation. (Gene Ontology, GO_2000142)

Genes (9):
- BCLAF1 (BCL2 associated transcription factor 1)
- CDK4 (cyclin dependent kinase 4)
- FOSL1 (FOS like 1, AP-1 transcription factor subunit)
- JUN (Jun proto-oncogene, AP-1 transcription factor subunit)
- MITF (melanocyte inducing transcription factor)
- PPM1D (protein phosphatase, Mg2+/Mn2+ dependent 1D)
- SETX (senataxin)
- THRA (thyroid hormone receptor alpha)
- TWIST1 (twist family bHLH transcription factor 1)

Link: http://amigo.geneontology.org/amigo/term/GO_2000142
